Organism: Homo sapiens
Source: Enrichr library TISSUES Curated 2025
Set type: genes or proteins expressed in a tissue or cell type
Resource: https://tissues.jensenlab.org/Search

Genes (50):
KRTAP12-4, KRTAP20-2, KRTAP19-1, KRTAP8-1, KRTAP5-3, KRTAP13-4, KRTAP19-5, KRTAP5-11, KRTAP19-2, KRTAP13-1, KRTAP10-12, KRTAP24-1, KRTAP19-7, KRTAP5-1, KRTAP20-3, KRTAP10-6, KRTAP19-3, KRTAP19-6, KRTAP12-2, KRTAP12-3, KRTAP22-2, KRTAP5-7, KRTAP10-2, KRTAP21-1, KRTAP10-10,
KRTAP5-10, KRTAP13-2, KRTAP22-1, KRTAP10-7, KRTAP10-3, KRTAP19-4, KRTAP10-11, TYRP1, KRTAP10-1, KRTAP27-1, KRTAP26-1, KRTAP6-3, KRTAP19-8, KRTAP5-4, KRTAP20-4, KRTAP10-8, KRTAP6-1, KRTAP25-1, KRTAP10-5, KRTAP5-2, KRTAP20-1, KRTAP21-2, KRTAP10-4, KRTAP12-1, KRTAP15-1

Gene set: HAIR ROOT
